Plasmodium yoelii yoelii: curated Gene Ontology annotations
Source: UniProt-GOA
Evidence codes: EXP inferred from experiment; IDA direct assay; ISS sequence or structural similarity

cell surface (cellular component, GO:0009986)
- ENO (Enolase): located in, ISS

cytoplasm (cellular component, GO:0005737)
- ACT1 (Actin-1): located in, ISS
- CDPK4 (Calcium-dependent protein kinase 4): located in, ISS
- ENO: located in, ISS
- CDPK3 (Calcium-dependent protein kinase 3): located in, ISS
- CSP (Circumsporozoite protein): located in, ISS
- CRK2 (Cyclin-dependent kinase 2 homolog): located in, ISS
- CK1 (Casein kinase I): located in, ISS
- ACT2 (Actin-2): located in, ISS
- CDPK1 (Calcium-dependent protein kinase 1): located in, ISS

cytoskeleton (cellular component, GO:0005856)
- ENO: located in, IDA PMID:24009698

extracellular region (cellular component, GO:0005576)
- MSP1 (Merozoite surface protein 1): located in, ISS
- CK1: located in, ISS

food vacuole (cellular component, GO:0020020)
- ENO: located in, IDA PMID:24009698

host cell plasma membrane (cellular component, GO:0020002)
- CDPK1: located in, ISS

host cell surface (cellular component, GO:0044228)
- CK1: located in, ISS

membrane (cellular component, GO:0016020)
- CDPK1: located in, ISS

nucleus (cellular component, GO:0005634)
- ACT1: located in, ISS
- ENO: located in, ISS

plasma membrane (cellular component, GO:0005886)
- CDPK4: located in, ISS
- ENO: located in, EXP PMID:19642995
- CSP: located in, ISS
- CDPK1: located in, ISS

symbiont-containing vacuole membrane (cellular component, GO:0020005)
- CDPK1: located in, ISS

vacuole (cellular component, GO:0005773)
- ENO: located in, EXP PMID:24009698; located in, EXP PMID:21600245

ATP hydrolysis activity (molecular function, GO:0016887)
- ACT1: enables, ISS
- ACT2: enables, ISS

GTPase activity (molecular function, GO:0003924)
- PY01155 (Tubulin alpha chain): enables, ISS

L-ornithine transaminase activity (molecular function, GO:0004587)
- OAT (Ornithine aminotransferase): enables, ISS

RNA polymerase II CTD heptapeptide repeat kinase activity (molecular function, GO:0008353)
- CRK2: enables, ISS

glutathione transferase activity (molecular function, GO:0004364)
- GST (Glutathione S-transferase): enables, ISS

phosphopyruvate hydratase activity (molecular function, GO:0004634)
- ENO: enables, ISS

protein serine kinase activity (molecular function, GO:0106310)
- CDPK4: enables, ISS
- CDPK3: enables, ISS
- CRK2: enables, ISS
- CK1: enables, ISS
- CDPK1: enables, ISS
